Transcription factor: ZFY (zinc finger protein Y-linked)
Species: Homo sapiens
Database: ChEA3 tissue library, colon
Content: genes co-expressed with the factor in samples of this tissue

Co-expressed genes (300):
USP9Y, UTY, RPS4Y1, TXLNGY, RBMY2TP, RBMY2EP, ZNF718, CCPG1, DDX3Y, CSPG4P5, PDXDC1, USP9YP14, ANOS2P, ZNF883, FKBP4P1, SSPN, YTHDF3, HSD3BP5, DPPA2P1, CLVS2, ZNF839P1, PDXDC2P, TMED11P, OR52H2P, ABCB1,
RP11-1277A3.2, CALR4P, SERTM2, OR14A2, AC096579.13, ENPP7P4, KDM5D, RP11-266K4.1, RP11-69H7.2, OR5BK1P, UHRF2P1, ENPP7P2, ERLEC1P1, RP11-248C1.3, RP11-403I13.4, UBE2L2, MGAM2, GPR79P, BMS1P7, DEFB109B, AF131215.1, RP11-98L12.2, C3orf85, AC130709.1, HMGN2P35,
RP11-343C2.7, ZNF550, TRGV1, HSFY2, RP11-481L19.3, RP13-210D15.4, PTP4A1P6, ANTXRLP1, RP11-303G3.6, CTXN2, OR2A1, RP4-614O4.11, AC007283.4, KRTAP5-2, RP11-1396O13.1, SPDYE18, RNASE4, OR7E13P, RP11-885B4.2, GRIFIN, OR5AH1P, RP11-206L10.8, PPP1R2P1, CTD-2207L17.1, HMGN2P47,
RP13-210D15.9, CLDN34, RP11-157L3.6, RP11-262H14.11, AP005242.1, RP3-511B24.5, AC004381.8, RP11-84A14.6, DEFB131A, RP11-382B18.5, RP11-481L19.2, GIMD1, AC092835.2, CTC-295J13.3, PARP4P3, ENPP7P3, MRPS6P2, CTC-250P20.2, MOXD2P, CD99P1, IFT70B, RPSAP41, HMGN2P38, DASS-23B5.1, RP11-15B24.3,
RP11-403I13.9, ENPP7P7, AC025263.3, PDZK1P1, DEFB109D, CEACAM20, SULT1A3, GS1-114I9.3, GLUD1P6, AC144568.4, RP11-1221G12.2, CYP4A26P, RP1-172N19.1, SPINK7, FAM25G, DEFB109A, MT1CP, CTD-2313N18.7, RPL13P6, OR8T1P, AC131097.4, RP11-369J21.13, RP3-465N24.5, NBPF5P, BMS1P2,
XX-FW81066F1.2, RP11-402G3.5, CR848007.2, CSPG4P13, SLC6A21P, NKX2-2, PGBD4P3, AC007228.8, RP11-433C9.3, AC005779.2, PFN1P3, GJA9, OR52V1P, NUP210P3, IFITM4P, PRSS51, AC016582.2, AC090958.5, RP11-119D9.4, CCDC179, C5orf67, GABARAPL3, MRPL35P3, RP11-12A20.11, ACOT6,
SPTLC1P1, FAM25BP, RP11-404P21.9, HCG22, RFPL1, RP11-553K23.2, RP11-23J9.7, PFN1P4, PPP1R2P2, RP11-50E11.2, RP4-777O23.3, RP11-204M4.2, RPS21P4, FAM25A, RP11-100G15.12, RP11-572F4.1, AC114737.3, BP-2171C21.2, STRIP1, RP11-214K3.25, RP11-141C7.5, ZFP92, RP11-343C2.9, SCAMP1, RP11-403P17.5,
AC009120.3, PZP2P, SMIM31, RP11-741G21.1, RP11-74M13.5, NPM1P43, RP11-586K12.13, RP11-505K9.4, HMGN2P27, ST3GAL1P1, AC007875.2, ERMAP, BMS1P4, RP11-727A23.8, CPLX3, AC023908.1, AC055876.1, ETDB, RNF126P1, ALG1L2, ULK4P2, RP11-690I21.3, SEC16B, OR2A4, CH17-478G19.2,
RP11-508N22.9, RP11-113C12.4, U82670.9, AP002884.2, RP11-440I14.4, ENPP7P1, GOLGA8M, KRT73, RP11-474N8.9, PFN1P6, TTC36, KRT89P, TRAJ53, UOX, AC073135.8, CICP6, UBE2Q2P11, ZNF705A, RP11-231C14.6, HMGB1P35, MED28P7, FAM238A, RSU1P3, NIPA2P1, PFN1P8,
PFN1P10, KIF28P, AGAP13P, AC010642.2, RP11-192I24.1, CTD-2547E10.6, CEP164P1, RP11-834C11.7, LILRP2, RAB40AL, SNX18P26, RP11-58C22.1, TRIM26BP, AC213203.1, RP11-576C2.1, RP5-937E21.8, RP11-763B22.3, RP1-302G2.5, RP13-461N9.2, CLEC20A, AC018804.6, H3P4, PGA5, GLUD1P2, GS1-124K5.8,
KCNK4, RP11-23J9.6, TRIM17, VENTXP6, FAM86FP, TDH, RPL23AP34, NFATC3, RP11-295P9.13, RP11-100G15.10, CCL27, HNRNPA1P62, SMIM2, KRT18P60, AF011889.5, RP11-495P10.10, LDHAL6B, RP11-64D22.5, BMS1P3, RP11-77K12.5, CAPN3, ANKRD20A18P, RP11-141C7.2, SIGLEC22P, RP11-1223D19.1,
R3HDM2, SMURF2P1, ENPP7P10, PINK1, ADAM20P1, AC010547.9, RP11-123K3.4, RP11-822E23.6, RP11-330M2.4, FAM187B2P, ANKRD18CP, RP11-755J8.1, TMF1, RP11-106M3.2, LDHAL6FP, CYP4F24P, DPPA2P3, UBE2Q2P6, R3HDML, CALM1, SEC22B, INCA1, KLF17P2, HCG27, ACR
